Organism: Homo sapiens
Source: miEAA, miRPathDB GO Biological process mature

microRNAs (5):
- hsa-miR-10b-5p
- hsa-miR-192-5p
- hsa-miR-22-3p
- hsa-miR-34a-3p
- hsa-miR-34a-5p

microRNA set: negative regulation of fatty acid biosynthetic process
